# azole transmembrane transporter activity

Organism: Candida albicans SC5314
Source: Gene Ontology annotations
Aspect: molecular function
Evidence codes: IDA direct assay; IGI genetic interaction

Enables the directed movement of azoles, heterocyclic compound found in many biologically important substances, from one side of a membrane to the other.

Genes annotated directly (1):
- CDR1 (ATP-binding cassette multidrug transporter): enables, IGI with SGD:S000001275, SGD:S000003513, SGD:S000000101, SGD:S000002814 PMID:11709310; IDA PMID:11709310

Further genes annotated to more specific terms (6):
CAALFM_C604110WA, AVT4, MDR1, AVT7, CAN1, CAALFM_C206520CA

Identifier: GO:1901474
Parent terms: is a transmembrane transporter activity
Child terms with annotated genes: L-histidine transmembrane transporter activity (4); thiamine transmembrane transporter activity (1); fluconazole transmembrane transporter activity (2)
